Organism: Mus musculus
Source: miEAA, GO Annotations indirect mature

microRNAs (21):
- mmu-miR-1192
- mmu-miR-17-5p
- mmu-miR-210-3p
- mmu-miR-297a-5p
- mmu-miR-297b-5p
- mmu-miR-297c-5p
- mmu-miR-3065-5p
- mmu-miR-30e-5p
- mmu-miR-324-3p
- mmu-miR-466d-5p
- mmu-miR-466h-5p
- mmu-miR-466i-5p
- mmu-miR-466j
- mmu-miR-466k
- mmu-miR-466l-5p
- mmu-miR-466m-5p
- mmu-miR-466n-5p
- mmu-miR-495-3p
- mmu-miR-669m-5p
- mmu-miR-696
- mmu-miR-741-3p

microRNA set: regulation of exocyst assembly (GO:0001928)
